# Prostaglandin E synthases (PTGES)

Organism: Homo sapiens
Source: HGNC gene groups

Prostaglandin E synthases (PGESs) (EC:5.3.99.3) convert cyclooxygenase (COX)-derived prostaglandin H2 (PGH2) into prostaglandin E2 (PGE2) and comprise three types of structurally and biologically distinct enzymes. Two of these, namely PGES (mPGES-1) and PGES2 (mPGES-2), are membrane-bound enzymes. PGES is an inflammation-inducible enzyme that converts PGH2 into PGE2. PGES2 is a bifunctional enzyme that generally forms a complex with haem in the presence of glutathione. This enzyme can metabolise PGH2 into malondialdehyde and can produce PGE2 after its separation from haem. PGES3 (cPGES) is a constitutive cytosolic enzyme. References: PMID:33930567.

Members (3):
- PTGES (prostaglandin E synthase)
- PTGES2 (prostaglandin E synthase 2)
- PTGES3 (prostaglandin E synthase 3)

Identifier: HGNC group 3768
